# nucleoplasm part (GO:0044451)

Organism: Caenorhabditis elegans
Source: WormEnrichr library GO Cellular Component AutoRIF Predicted zscore
Set type: genes predicted for the term from their co-expression with genes already linked to it

Genes (200):
act-2, air-1, alg-5, ani-1, ani-2, ari-1.4, B0205.9, B0432.10, bath-42, brf-1, C08F8.3, C13G5.2, C27C12.3, C49F5.6, C50B6.3, C50E3.12, C50E3.5, C50F2.2, cdc-25.1, cdk-1, cfp-1, cmt-1, cpb-3, cpna-3, crml-1,
ctf-4, cyb-2.2, cyk-4, czw-1, D1044.6, deps-1, dnj-5, dnsn-1, drp-1, dsb-2, dscc-1, dut-1, edc-3, efl-1, egg-3, ekl-5, ergo-1, eri-1, exo-1, F02E8.4, F09G2.8, F14D7.2, F14H3.5, F18A1.7, F23D12.2,
F26A1.1, F26G1.1, F26G5.1, F30F8.1, F40F8.11, F41G3.6, F44B9.8, F46B6.5, F48A11.4, F52B5.2, F55A12.5, F56C9.6, fbxa-170, fbxa-206, fem-3, fsn-1, fzy-1, gld-3, glp-1, gon-14, gon-4, gpd-1, H04D03.2, har-2, him-17,
hira-1, hop-1, hpr-17, hsr-9, icp-1, ifet-1, ima-1, imb-2, ints-2, ints-4, ints-7, inx-14, isw-1, K09E3.7, K12D12.5, klc-1, lag-1, lex-1, lin-54, lotr-1, mans-4, marc-3, mbtr-1, mcm-10, mcm-2,
mcm-3, mcm-4, mcm-6, mcm-7, meg-1, meg-2, meg-3, meg-4, mes-1, mes-4, mex-1, mex-5, mex-6, mig-5, mip-2, mre-11, nasp-2, nefr-1, nemp-1, nop-1, npp-10, npp-19, npp-22, npp-5, nse-4,
ntl-2.2, oma-2, oops-1, orc-1, orc-4, pash-1, patr-1, pcn-1, pgap-1, phf-30, pig-1, plk-1, pold-1, pos-1, puf-5, puf-6, puf-7, R05H10.3, R09A8.2, rbbp-5, rcor-1, rif-1.1, rmh-1, rnr-1, rpb-3,
rpn-9, rpt-2, rsa-2, samp-1, scc-1, sgo-1, skr-17, smc-5, smc-6, sna-2, snpc-1.2, snpc-4, spd-2, spn-4, srgp-1, sumv-1, swsn-2.2, T05F1.2, T07C4.3, T09B9.1, T12C9.7, T16G12.6, T24D1.2, tbb-1, tbc-2,
tbg-1, tbp-1, tcab-1, tim-1, trcs-1, trcs-2, tsp-12, ubq-1, ufd-3, ulp-2, usip-1, usp-46, W03C9.2, W06B4.1, wago-1, wdr-5.3, wee-1.3, Y106G6H.6, Y24F12A.1, ythc-2, zen-4, zif-1, zipt-2.4, zipt-7.1, zwl-1
